Organism: Homo sapiens
Source: DIANA-TarBase v9

Targets supported by HITS-CLIP (77):
ABL2 ACSL3 AMMECR1L APH1A APPBP2 ARHGAP24 ASH1L ATP2C1 AVL9 B4GALT5 BARD1 C3 CAPN7 CASR CNIH1 COMMD10 CTNNAL1 DPYSL2 EIF5 ELF2 FAM8A1 FAT1 FBXO42 FUT8 G3BP2
GALNT11 GLP1R GMPPA GON4L GTF3A HNRNPA2B1 HUWE1 KHDRBS3 KIF5A MAPKAPK5 MAPKBP1 MDN1 MINDY2 MKNK2 MYH10 MYSM1 NDUFA10 NSMAF NUMB PALLD PALM2AKAP2 PDCD10 PDIA3 PKP4 PLEKHA3
PNLIP POP4 PSMA4 PTPRJ RAD17 RBM25 RBM27 RPIA SEC31A SENP6 SETX SIPA1L2 STX12 TIPARP TRIB1 TRIOBP UBE3C UBXN4 USO1 WAPL WBP11 WDFY3 WDR26 XBP1 XRCC6
YY1AP1 ZC3H13

Targets supported by PAR-CLIP (14):
ACTA2, ADAMTSL3, ANKRD10, ARHGEF17, BABAM2, CFAP251, CSF1, DCLK3, EPS8, GOT2, LLGL2, PAN2, SPTBN1, ZMYM1

microRNA: hsa-miR-181b-2-3p
